ZNF391 (zinc finger protein 391)
Homo sapiens, ChEA3 tissue library, heart

Content: genes co-expressed with the factor in samples of this tissue

Co-expressed genes (300):
RCN2, CASK, NLN, CSTF3, CPSF3, CBX1, AADAT, NPM1, ZNF281, CCDC77, MREG, WDHD1, HMGXB4, PPAT, SLC35B4, SPDL1, DDX52, CSE1L, ZNF334, TPGS2, XRN2, ELOVL6, MYO6, LDAH, ZNF195,
E2F3, PAICS, XRCC5, TMEM60, ADAT2, PRKCI, ALDH7A1, ZNF93, SGPL1, SMARCC1, SMC3, ZNF134, CHEK1, SNX5, MASTL, NUCLEOLIN, UTP3, ZNF280B, NUP50, DEPDC1B, PPM1H, ZIK1, KDM1A, OLA1, PABPC1,
KIAA0753, CKAP5, JADE3, ZWILCH, JAKMIP2, PNN, CHD1L, CEP72, UNC5D, ESRP1, DDX18, SNX24, ALG8, ZBTB24, ZSCAN21, RPL6, GMCL1, TCERG1, TRIM6, MTF2, STIL, RAD18, TOPBP1, STRBP, HACD3,
ZC4H2, ZBED4, MINAR1, SRPK1, BORA, NDC1, FLVCR1, MSH6, MSH2, CCDC34, TXLNG, TTLL4, FADS1, EXOSC3, ENOPH1, MEX3C, RPL5, PLPP6, MFAP1, SIN3A, KDM6A, ZNF695, TCF20, SERINC5, FIRRM,
TOX3, RCOR1, SKA3, CDYL, CCNJ, PSTK, FANCI, SUV39H2, KIF15, SKP2, YWHAZ, TMEM97, MIS12, CSTF1, ZMYND8, REST, ZNF280C, SINHCAF, RAN, FBXO5, ZNF649, IGF2BP2, CELSR3, EML5, SEPTIN3,
ASH2L, POLD3, ZNF286A, DDX31, POLA1, VCAN, AUNIP, KIAA1958, PRRC1, DDX20, RFWD3, ARF3, ERI1, IDH1, ACRV1, HMGCR, CSNK2A2, APTX, FLRT3, NEO1, IFT52, TTC17, RAB3B, YTHDF1, BTF3L4,
FBXO36, DIAPH3, CAPRIN1, RAD54B, EZH2, DCAF13, HJURP, TDP1, NUDT5, FANCD2, PAPSS1, CPAP, CRACD, NCAPH, KIF4A, UMPS, DBF4, BUB1B, USP27X, MIS18A, HNRNPC, RDM1, B4GALT4, NONO, NUDCD2,
LRRC8D, TLCD3A, ARHGAP32, MTMR2, CCT5, MED14, DLG5, OVOL2, CDCA7, PPIA, TAF5, ARL6IP6, BNIP3P17, ACVR2B, PRPF40A, VANGL1, DLGAP5, NUDT11, WDR19, TIGD2, GDI2, KIF24, HAUS6, AHCYL1, SRC,
UGT3A2, MND1, SALL4, MGME1, ABHD17B, KIF23, CDC6, ZNF215, PET117, RAD51AP1, WDCP, ARL6IP1, CDC23, ACP1, SPRING1, DTL, IPO9, ARHGAP11A, RHNO1, EML4, NXT2, BRD7, SHTN1, ST8SIA3, DUSP12,
NIP7, ELAPOR2, SLBP, PWWP2A, EXO1, LARS1, TTC3, SLC37A3, SMARCAD1, RPGRIP1L, NASP, SV2A, PRKD1, TESMIN, ZDHHC23, KIF5C, TIPIN, VPS33B, CCDC138, PAWR, TGIF1, APEX1, ACAT2, HNF1B, TLK2,
CCT2, GMPS, PRKX, NFYA, TMEM183A, PGBD1, SET, DSCC1, SRSF7, FBXO17, ARHGAP19, CENPS, RPL15, DDX55, KDM2B, PRRC2C, RFC3, SLC35F2, CNKSR2, SHANK2, NIPA2, C1orf52, BAZ1B, CCDC6, MCM6,
RFX7, RMI2, BRWD3, CDC25C, GULP1, RAB25, ITSN1, TOPORS, SYT14, ZSCAN29, NUP205, SIMC1, RTF1, PSTPIP2, SLC31A1, ELOVL4, SRP72, PLK4, LRRN1, DPY30, CIP2A, TCF7L2, TRIM71, AMOT, PLEKHA8P1
